Organism: Mus musculus
Source: miEAA, miRTarBase mature

microRNAs (11):
- mmu-miR-466n-3p
- mmu-miR-466e-3p
- mmu-miR-126a-5p
- mmu-miR-297b-3p
- mmu-miR-466a-3p
- mmu-miR-467g
- mmu-miR-467f
- mmu-miR-669m-3p
- mmu-miR-1954
- mmu-miR-466d-3p
- mmu-miR-3074-5p

microRNA set: Arhgef33
